Set: male meiosis sister chromatid cohesion (GO:0007065)
Species: Drosophila melanogaster
Database: FlyEnrichr library GO Biological Process GeneRIF Predicted zscore
Set type: genes predicted for the term from their co-expression with genes already linked to it

Genes (15):
asl, ball, Bub3, BubR1, Caf1-55, CoRest, FLASH, Gen, His2Av, Klp67A, Ote, polo, Prp19, Prp40, sub
